Relations of Homo sapiens C3orf38 in curated interaction databases, through Pathway Commons

C3orf38 interacts with ALAS1 (BioGRID) [PMID 33961781]; BAG1 (BioGRID) [PMID 33961781]; BAG2 (BioGRID) [PMID 33961781]; BAG4 (IntAct/BioGRID) [PMID 28514442, 32296183, 33961781]; CLEC16A (BioGRID) [PMID 36538041]; DNAJB4 (IntAct/BioGRID) [PMID 26186194, 28514442, 33961781]; DNAJB5 (BioGRID) [PMID 33961781]; HSPA1A (BioGRID) [PMID 33961781]; HSPA1B (BioGRID) [PMID 33961781]; HSPA2 (BioGRID) [PMID 33961781]; HSPA6 (BioGRID) [PMID 33961781]; HSPA7 (BioGRID) [PMID 33961781]; HSPA8 (BioGRID) [PMID 33961781]; SLC19A3 (IntAct/BioGRID) [PMID 21988832]; STUB1 (BioGRID) [PMID 33961781]; TCEAL5 (BioGRID) [PMID 33961781]; TMEM87A (BioGRID) [PMID 33961781].